# PMC4149926 F1

Organism: Homo sapiens
Source: Enrichr library PFOCR Pathways 2023
Set type: genes read from a pathway figure of a published paper
Resource: https://pfocr.wikipathways.org/

Genes (11):
- BRCC3 (BRCA1/BRCA2-containing complex subunit 3)
- CD34 (CD34 molecule)
- CDC42 (cell division cycle 42)
- EID1 (EP300 interacting inhibitor of differentiation 1)
- MAPRE2 (microtubule associated protein RP/EB family member 2)
- MICB (MHC class I polypeptide-related sequence B)
- MILL2
- RAB11A (RAB11A, member RAS oncogene family)
- RAB5C (RAB5C, member RAS oncogene family)
- SNAP23 (synaptosome associated protein 23)
- VAMP3 (vesicle associated membrane protein 3)

Study: PMC4149926
